Curated Gene Ontology annotations of one organism
Evidence codes: ISS sequence or structural similarity

exo-alpha-sialidase activity (molecular function, GO:0004308)
- HN (Hemagglutinin-neuraminidase): enables, ISS

Organism: Simian virus 5 (isolate canine/CPI-)
